Organism: Mus musculus
Source: Mouse Genome Informatics, Mammalian Phenotype annotations of single-gene genotypes

Genes whose perturbation gives this phenotype (29):
- Adam17 (a disintegrin and metallopeptidase domain 17): Adam17<woe>/Adam17<woe> PMID:20194968
- Adam19 (ADAM metallopeptidase domain 19): Adam19<Gt(Betageo)1Bbl>/Adam19<Gt(Betageo)1Bbl> PMID:14673146
- Adamts9 (ADAM metallopeptidase with thrombospondin type 1 motif 9): Adamts9<tm1.2Apte>/Adamts9<+> PMID:24753090
- Arsb (arylsulfatase B): Arsb<tm1Cptr>/Arsb<tm1Cptr> PMID:12904606
- Clec4e (C-type lectin domain family 4, member e): Clec4e<tm1.1Cfg>/Clec4e<tm1.1Cfg> PMID:18490740
- Col2a1 (collagen, type II, alpha 1): Col2a1<tm1Prc>/Col2a1<tm1Prc> PMID:7590256
- Cxadr (coxsackie virus and adenovirus receptor): Cxadr<tm1.1Mds>/Cxadr<tm1.1Mds> PMID:16543498
- Efnb2 (ephrin B2): Efnb2<tm1Henk>/Efnb2<tm1Henk> PMID:15223333
- Ep300 (E1A binding protein p300): Ep300<tm1Reck>/Ep300<+> PMID:14517255
- Frem2 (Fras1 related extracellular matrix protein 2): Frem2<my-F11>/Frem2<my-F11> PMID:16087869
- Hbegf (heparin-binding EGF-like growth factor): Hbegf<tm2Mek>/Hbegf<tm2Mek> PMID:14597776
- Ighmbp2 (immunoglobulin mu DNA binding protein 2): Ighmbp2<nmd-2J>/Ighmbp2<nmd-2J> PMID:15069027
- Kctd10 (potassium channel tetramerisation domain containing 10): Kctd10<tm1.2Zji>/Kctd10<tm1.2Zji> PMID:25401743
- Kl (klotho): Kl<kl>/Kl<kl> PMID:15037532
- Matr3 (matrin 3): Matr3<Gt(RRR075)Byg>/Matr3<+> PMID:25574029
- Nf1 (neurofibromin 1): Nf1<tm1Fcr>/Nf1<tm1Fcr> PMID:7926784
- Ntf3 (neurotrophin 3): Ntf3<tm1Par>/Ntf3<tm1Par> PMID:8841198
- Ntrk3 (neurotrophic tyrosine kinase, receptor, type 3): Ntrk3<tm1Par>/Ntrk3<tm1Par> PMID:9405689
- Platr4 (pluripotency associated transcript 4): Platr4<em#Dlsp>/Platr4<em#Dlsp> PMID:36347239
- Postn (periostin, osteoblast specific factor): Postn<tm1Sjc>/Postn<tm1Sjc> PMID:16314533
- Rbp4 (retinol binding protein 4, plasma): Rbp4<tm1Gott>/Rbp4<tm1Gott> PMID:12663486
- Sema3c (sema domain, immunoglobulin domain (Ig), short basic domain, secreted, (semaphorin) 3C): Sema3c<L605P>/Sema3c<+> PMID:15548583
- Sgsh (N-sulfoglucosamine sulfohydrolase (sulfamidase)): Sgsh<mps3a>/Sgsh<mps3a> PMID:10561464
- Slc6a4 (solute carrier family 6 (neurotransmitter transporter, serotonin), member 4): Slc6a4<tm1Kpl>/Slc6a4<tm1Kpl> PMID:16380550
- Smad6 (SMAD family member 6): Smad6<tm1Glvn>/Smad6<tm1Glvn> PMID:10655064
- Tax1bp1 (Tax1 (human T cell leukemia virus type I) binding protein 1): Tax1bp1<tm1Ktj>/Tax1bp1<tm1Ktj> PMID:18239685
- Zbtb14 (zinc finger and BTB domain containing 14): Zbtb14<b2b1982Clo>/Zbtb14<b2b1982Clo>
- Zfpm2 (zinc finger protein, multitype 2): Zfpm2<tm1Jml>/Zfpm2<tm1Jml> PMID:10888889
- Zmiz1 (zinc finger, MIZ-type containing 1): Zmiz1<tm1Zsu>/Zmiz1<tm1Zsu> PMID:17967885

Further genes annotated to more specific terms (161):
B9d2, Gata4, Ackr3, Kif15, Wrn, Mgp, Anks6, Trappc9, b2b3077.2Clo, Lefty2, Cplane1, b2b3121Clo, Erbb3, Foxm1, Vgll4, Tulp4, Cntrl, Notch1, b2b1117Clo, Slc5a7, Prdm1, Capza2, Klf3, Rbpj, Pcdha9,
b2b3260Clo, b2b999Clo, Vcl, Sh3pxd2b, Cyfip2, Kdm1a, Gata5, Mmp21, Rxra, Sirt1, Camsap3, b2b1432Clo, Tns1, Megf8, Lbx1, Gja1, b2b635Clo, Hhex, Ift140, Kctd15, Ehbp1l1, Phc1, Nkx2-5, Tll1, Cited2,
Tfap2a, Setd5, Fgfrl1, Coro1c, Chtop, Ptcra, Dnah5, Pdlim7, b2b1709Clo, Sox4, b2b1929Clo, Kcnj8, Dzip1, Nfatc1, b2b1941Clo, Mus81, Spp1, Cirsr, Cxcr4, b2b773Clo, Hdp1, Pax3, Kras, Dchs1, Nr1d2,
b2b2187Clo, Cyp26b1, Dnah11, Cybb, Plce1, Cxcl16, Ssr1, Hoxa3, Dock1, Hspg2, Hoxa1, Galnt1, b2b3077Clo, b2b464Clo, Dhx35, Arid2, Flna, Sos1, Trim45, Adamts19, Efna1, Cog6, Invs, Col4a2, H13,
Pitx2, Sh3pxd2a, Tnf, Hey2, Tcf7l2, b2b1297Clo, Pgap2, Xpnpep1, Egfr, Xlch, Col18a1, Mrgprd, Tgfb2, Egr2, Ets1, Ptpn11, Psme4, Gpc3, Brd2, Smg9, Prrc2b, Tbc1d32, Vangl2, b2b1519Clo, Pkd1,
Ccn1, Fbn1, Idua, Fuz, b2b520Clo, D930028M14Rik, Atg16l1, Tbx1, Daw1, Ltap1, Myh10, Ssr2, b2b3183Clo, Prmt7, Lefty1, Meis2, Hras, Bmpr2, b2b913Clo, b2b1639Clo, Gja5, Pierce1, Actn2, Hectd1, Cc2d2a,
b2b246Clo, Nos3, Igf2r, Rpgrip1l, Eln, Foxc1, Cfap53, Pth1r, Chst11, Wdpcp, b2b1580Clo

Phenotype: abnormal heart valve morphology
any structural anomaly of the membranous folds of the heart that prevent reflux of fluid
Identifier: MP:0000285
Synonyms: abnormal cardiac valve morphology
Parent terms: is a abnormal heart morphology
Child terms with annotated genes: heart valve hypoplasia (9); abnormal atrioventricular valve morphology (82); abnormal semilunar valve morphology (117); heart valve hyperplasia (9); abnormal inferior vena cava valve morphology (14); common truncal valve (7); thick heart valve cusps (29); absent heart valves (2); abnormal heart valve development (8)
